Organism: Homo sapiens
Source: Gene Ontology annotations
Aspect: biological process
Evidence codes: IEA electronic annotation; IMP mutant phenotype

Genes annotated directly (2):
- CCBE1 (collagen and calcium binding EGF domains 1): involved in, IEA
- MIR9-1 (microRNA 9-1): acts upstream of, IMP (occurs in endothelial cell of lymphatic vessel) PMID:26354749

GO term: positive regulation of lymphangiogenesis
Any process that activates or increases the frequency, rate or extent of lymphangiogenesis.
Identifier: GO:1901492
Synonyms: positive regulation of lymph vessel formation; up regulation of lymph vessel formation; up regulation of lymphangiogenesis; up-regulation of lymph vessel formation; up-regulation of lymphangiogenesis; upregulation of lymph vessel formation
Parent terms: is a positive regulation of developmental process; is a regulation of lymphangiogenesis
Regulates: positively regulates lymphangiogenesis
